Organism: Danio rerio
Source: Alliance of Genome Resources disease annotations
Evidence codes: IEA electronic annotation

Associated genes (8):
- add1 (adducin 1 (alpha)): implicated via orthology, IEA based on ADD1 (Hsa)
- nos2a (nitric oxide synthase 2a, inducible): marker via orthology, IEA based on Nos2 (Rno)
- kita (KIT proto-oncogene, receptor tyrosine kinase a): marker via orthology, IEA based on Kit (Rno)
- nos2b (nitric oxide synthase 2b, inducible): marker via orthology, IEA based on Nos2 (Rno)
- lrp1ab (low density lipoprotein receptor-related protein 1Ab): implicated via orthology, IEA based on Lrp1 (Mmu)
- igf1ra (insulin like growth factor 1a receptor): marker via orthology, IEA based on Igf1r (Rno)
- igf1rb (insulin like growth factor 1b receptor): marker via orthology, IEA based on Igf1r (Rno)
- lrp1aa (low density lipoprotein receptor-related protein 1Aa): implicated via orthology, IEA based on Lrp1 (Mmu)

Disease: gastroschisis
A congenital defect with major fissure in the ABDOMINAL WALL lateral to, but not at, the UMBILICUS. This results in the extrusion of VISCERA. Unlike OMPHALOCELE, herniated structures in gastroschisis are not covered by a sac or PERITONEUM.
Identifier: DOID:11044
Synonyms: congenital fissure of the abdominal cavity; gastroschises
Parent terms: is a physical disorder; is a Abdominal Hernia; is a Musculoskeletal Abnormalities
